# mRNA 3'-UTR binding

Organism: Schizosaccharomyces pombe
Source: Gene Ontology annotations
Aspect: molecular function
Evidence codes: IBA biological aspect of ancestor; IDA direct assay; IPI physical interaction; ISO sequence orthology; NAS non-traceable author statement

Binding to a 3' untranslated region of an mRNA molecule.

Genes annotated directly (6):
- cid13 (cytoplasmic poly(A) polymerase Cid13): enables, NAS (has input suc22)
- mkt1 (post-transcriptional RNA stability regulator Mkt1): enables, IDA PMID:31822915; IBA
- mmi1 (YTH family RNA-binding protein Mmi1): enables, IPI with RNAcentral:URS0000D56C42_4896 PMID:29695507
- msi2 (cleavage factor complex subunit): enables, NAS
- puf6 (Puf family RNA-binding protein Puf6): enables, ISO
- rnc1 (RNA-binding protein Rnc1): enables, IPI with pyp2 (happens during cellular response to stress; part of negative regulation of p38MAPK cascade) PMID:31911490; IPI with pyp1 (happens during cellular response to stress; part of negative regulation of p38MAPK cascade) PMID:31911490; IPI with wis4 (happens during cellular response to stress; part of negative regulation of p38MAPK cascade) PMID:31911490; IPI with atf1 (happens during cellular response to stress; part of negative regulation of p38MAPK cascade) PMID:31911490; 1 more

Genes annotated directly: enables, IBA (7):
- crp79 (poly(A)-binding protein Crp79)
- mpf1 (meiotic PUF family protein 1)
- mpf2 (meiotic pumilio family RNA-binding protein Mpf2)
- pabp (major poly(A) binding protein Pabp/Pab1)
- puf3 (pumilio family RNA-binding protein Puf3)
- rnp24 (RNA-binding protein Rnp24)
- spo5 (meiotic RNA-binding protein 1)

Further genes annotated to more specific terms (8):
- puf1 (RNA-binding protein)
- rrp45 (exosome subunit Rrp45)
- rrp42 (exosome subunit Rrp42)
- lsm1 (mRNA-decapping complex subunit Lsm1)
- zfs1 (zinc finger protein)
- puf2 (pumilio family RNA-binding protein Puf2)
- rrp43 (exosome subunit Rrp43)
- zta1 (NADPH quinone oxidoreductase/ARE-binding protein)

Identifier: GO:0003730
Synonyms: mRNA 3' UTR binding
Parent terms: is a mRNA binding
Child terms with annotated genes: mRNA 3'-UTR AU-rich region binding (9)
